NME1 (Homo sapiens): relations recorded in MSigDB transcription factor motif sets

NME1 has its expression controlled by ETS1; GABPA; GABPB2; JUN; KAT2B; NFE2L1.